# 17q24.2 microdeletion syndrome

Organism: Homo sapiens
Source: Orphanet rare diseases and associated genes

A rare, genetic, multiple congenital anomalies/dysmorphic features-intellectual disability syndrome characterized by developmental and speech delay, intellectual disability, feeding difficulties, failure to thrive, growth retardation, and associated malformations such as abnormality of fingers and toes (i.e. clinodactyly of the 5th finger, 2-3 toe syndactyly), microcephaly, heart defects, and upper airways anomalies. Observed facial dysmorphism includes hypertelorism, small, narrow or downslanting palpebral fissures, ptosis, epicanthus, ear malformations, broad nasal bridge, bulbous/prominent nose, short philtrum, thin lips, retrognathia/micrognathia, arched/cleft palate, and dental anomalies. Additional variable manifestations include hearing and visual impairment, seizures, joint anomalies, obesity, and behavioral/psychiatric disorders.

Associated genes (2):
- BPTF (bromodomain PHD finger transcription factor): role in the phenotype, PMID:28465847 PMID:29696806
- PSMD12 (proteasome 26S subunit, non-ATPase 12): role in the phenotype, PMID:28465847 PMID:29696806

Identifier: ORPHA:529962
Parent terms: is a Partial deletion of the long arm of chromosome 17 syndrome; is a Multiple congenital anomalies/dysmorphic syndrome-intellectual disability; is a Genetic multiple congenital anomalies/dysmorphic syndrome-intellectual disability
